regulation of endoplasmic reticulum stress-induced eIF2 alpha phosphorylation
Rattus norvegicus, Gene Ontology annotations

Any process that modulates the rate, frequency, or extent of eIF2 alpha phosphorylation as a cellular response to endoplasmic reticulum stress.

Identifier: GO:0060734
Synonyms: regulation of eIF2 alpha phosphorylation by endoplasmic reticulum stress; regulation of eIF2 alpha phosphorylation by ER stress; regulation of ER stress-induced eIF2 alpha phosphorylation
Parent terms: is a regulation of protein phosphorylation; is a regulation of translational initiation; is a regulation of response to endoplasmic reticulum stress
Regulates: regulates eiF2alpha phosphorylation in response to endoplasmic reticulum stress
Aspect: biological process
Evidence codes: ISS sequence or structural similarity

Genes annotated directly (1):
- Eif2ak3 (eukaryotic translation initiation factor 2 alpha kinase 3): involved in, ISS
